# meiotic chromosome movement towards spindle pole

Organism: Rattus norvegicus
Source: Gene Ontology annotations
Aspect: biological process
Evidence codes: ISO sequence orthology

The cell cycle process in which the directed movement of chromosomes from the center of the spindle towards the spindle poles takes place, mediated by the shortening of microtubules attached to the chromosomes. This occurs during meiosis.

Genes annotated directly (3):
- Fmn2 (formin 2): acts upstream of or within, ISO
- Actr3 (actin related protein 3): acts upstream of or within, ISO
- Actr2 (actin related protein 2): acts upstream of or within, ISO

Identifier: GO:0016344
Synonyms: chromosome migration to spindle pole during meiosis; chromosome movement towards spindle pole during meiosis; meiotic chromosome movement to spindle pole
Parent terms: is a chromosome movement towards spindle pole; is a meiotic cell cycle process; part of meiotic chromosome segregation
Child terms with annotated genes: homologous chromosome movement towards spindle pole in meiosis I anaphase (1)
